Gene list: BL2243 (NUP214)
Species: Homo sapiens
Database: Harmonizome dataset NURSA Protein Complexes
Set type: protein complex
Association: protein-protein complex associations by identification of protein in complex recovered using IP-MS
Measurement: protein complex by immuno-precipitation followed by mass spectrometry

Genes (84):
ALYREF AMPH BCAS2 BIN1 CALML3 CDT1 CHMP5 DHX15 ECH1 EEF1D EEF1G EIF4A2 ELOC EPRS1 GEMIN5 GMNN GTF2I H2AZ2 H2BC6 HBS1L HCFC1 HNRNPA2B1 HNRNPAB HNRNPCL1 HNRNPD
HNRNPK HNRNPM HNRNPR HNRNPU HSP90AA1 HSP90AB1 HSPA1B HSPA5 HSPA6 HSPA8 HSPA9 HSPB1 ILF3 KIF23 KPNB1 LACRT LARS1 LMNA NIBAN2 NUMA1 NUP188 NUP214 NUP62 NUP88 NUP93
NUP98 OGA OPTN PCMT1 PDE4DIP PIP PRPH PRR4 RAB14 RAE1 RPL12 RPL19 RPL29 RPLP2 RPS15A RPS28 RPS3 RSRC2 RUVBL2 S100A7 SFPQ SMC3 SNRPD3 SWT1 TUBA1A
TUBB TUBB2A TUBB3 TUBB4B UBA52 VIM WRNIP1 XPO1 ZBTB33
